abnormal actin filament
Xenopus laevis, Xenbase phenotype annotations

Abnormality of actin filament.

Identifier: XPO:0131677
Synonyms: abnormality of actin filament

Genes whose perturbation gives this phenotype (1):
- tbc1d32.L (TBC1 domain family member 32 L homeolog): morpholino injection PMID:37768732
